# negative regulation of inner ear auditory receptor cell differentiation (GO:0045608)

Organism: Rattus norvegicus
Source: miEAA, GO Annotations indirect mature

microRNAs (2):
- rno-miR-34a-3p
- rno-miR-34a-5p
